Organism: Gallus gallus
Source: Gene Ontology annotations
Aspect: biological process
Evidence codes: IBA biological aspect of ancestor; IEA electronic annotation; ISS sequence or structural similarity

Genes annotated directly (5):
- ATP5D: involved in, IEA
- ATPAF1: involved in, IBA
- FMC1: involved in, IBA
- TMEM242 (transmembrane protein 242): involved in, IEA
- TMEM70 (transmembrane protein 70): involved in, ISS; IBA

GO term: mitochondrial proton-transporting ATP synthase complex assembly
The aggregation, arrangement and bonding together of a proton-transporting ATP synthase in the mitochondrial inner membrane.
Identifier: GO:0033615
Parent terms: is a mitochondrial respiratory chain complex assembly; is a proton-transporting ATP synthase complex assembly
